microRNA set: Mfsd6
Species: Mus musculus
Database: miEAA, miRTarBase mature

microRNAs (4):
- mmu-miR-532-5p
- mmu-miR-155-5p
- mmu-miR-365-3p
- mmu-miR-511-5p
